# protein localization to pericentric heterochromatin

Organism: Rattus norvegicus
Source: Gene Ontology annotations
Aspect: biological process
Evidence codes: ISO sequence orthology

A process in which a protein is transported to, or maintained in the pericentric heterochromatin.

Genes annotated directly (1):
- Jarid2 (jumonji and AT-rich interaction domain containing 2): acts upstream of or within, ISO

Identifier: GO:1902682
Synonyms: protein localisation in centromeric heterochromatin
Parent terms: is a protein localization to chromosome, centromeric region; is a protein localization to heterochromatin
